embryonic/larval anterior Malpighian tubule
Drosophila melanogaster, Alliance of Genome Resources curated wild-type expression

Malpighian tubule attached to the right hand side of the alimentary canal and lying in an anterior orientation (Wessing and Eichelberg, 1978).

Identifier: FBbt:00001898
Synonyms: larval anterior Malpighian tubule
Parent terms: is a embryonic/larval Malpighian tubule; is a anterior Malpighian tubule; is a posterior ectoderm derivative

Genes expressed here (4):
- ct (cut): (embryonic stage 13, in situ reporter) PMID:24229645; (embryonic stage 16, in situ reporter) PMID:24229645; 2 more
- Dad (Daughters against dpp): (embryonic stage 15, in situ reporter) PMID:24229645; (embryonic stage 16, in situ reporter) PMID:24229645; 2 more
- Dop2R (Dopamine 2-like receptor): (third instar larval stage, immunohistochemistry) PMID:17443795
- for (foraging): (third instar larval stage, in situ reporter) PMID:30303018
